# Talipes equinovarus

Organism: Homo sapiens
Source: Enrichr library Rare Diseases AutoRIF ARCHS4 Predictions
Set type: genes associated with a disease
Resource: https://amp.pharm.mssm.edu/geneshot/

Genes (200):
NOTCH2, ENO3, LAMB1, LOXL2, ATP2A2, COL1A1, CHPF2, LTBP3, TRAM2, JPH2, PKD1P1, NFIC, MAP4, SEC61A1, CDC42BPB, TAOK2, FKBP10, GPC1, SNX33, SBF1, BMP1, OBSCN, NOMO1, DVL3, INPPL1,
EXT1, LAMC1, CACNA1S, TCEA3, LTBP2, GANAB, NID1, NUCB1, SUPT6H, GAS6, TBC1D9B, DVL1, KDM5C, TIMP2, SORBS3, ATN1, AMOTL1, CLIC4, TSPAN9, SHISA4, CNOT12, FLNA, FLII, CAVIN1, KIF13A,
MAST2, PTK7, GYS1, SETD7, RYR1, FBN1, CORO6, PXDC1, ZSWIM8, NPLOC4, GBF1, ZC3H7B, ACTN1, MPRIP, SH3PXD2A, COL6A1, SMTN, EIF4G1, PDLIM7, CHPF, ZNF865, ADAMTS2, TRIO, MYOZ1, ARHGEF11,
CUEDC1, KANK2, MXRA8, MRC2, DLST, ANKRD52, ATRN, KIRREL1, MEGF8, ABL1, CENPB, NOP9, TEAD1, KIF1C, FN1, PACSIN3, COL12A1, COL16A1, COL5A2, RP11-766F14.2, PGM1, TMEM184B, EVC, ZDHHC5, BCAR1,
TPM2, SYNPO, PDGFRB, MYOF, TNS2, FGFRL1, TNNT3, EHD2, LMO7, FSTL1, FYCO1, SLC39A7, COL18A1, EFEMP2, RAD23B, VASN, KLHL41, SERPINH1, ARHGEF17, SPTBN1, SGCA, AKT1, COL5A1, HDLBP, COL4A2,
GTF3C1, SYDE1, HEG1, CASQ1, PLOD1, PPP1R3C, DAPK3, CKAP4, PXDN, GALNT2, GPR107, DAB2IP, MYL1, POFUT2, AKT1S1, HJV, ACTN4, NIBAN2, MYPN, ERF, TNNI2, SLN, COL6A2, EXOC7, SVIL,
CARM1, PARVA, INTS1, SYPL2, NCKAP5L, LOXL1, DCAF6, CD151, ARHGAP35, DAG1, MYH9, MYO18A, RRBP1, NFE2L1, PRKACA, DDR2, CDC42EP1, SLC12A4, SLC4A2, ATP2A1, SKI, RP11-958N24.1, H6PD, SCAF1, HSPB2-C11orf52,
FITM1, ZBTB47, SAMD4A, NDST1, MYO1C, ADGRA2, CTIF, AFAP1, ZCCHC24, LAMB2, TMEM63B, NCOR2, OGDH, SELENON, LRP1, EMILIN1, RAB11FIP5, SPEG, AC013461.1, PLXNB2, JCAD, NFIX, SCARF2, SDF4, MFN2
